cortisone reductase deficiency
Homo sapiens, Alliance of Genome Resources disease annotations

An endocrine system disease characterized by failure to regenerate the active glucocorticoid cortisol from cortisone resulting in adrenal hyperandrogenism.

Identifier: DOID:0090139
Synonyms: 11-beta-hydroxysteroid dehydrogenase, type i, deficiency of; adrenal androgen excess; adrenal hyperandrogenism; CORTRD
Parent terms: is a hyperandrogenism; is a steroid inherited metabolic disorder; is a Hirsutism
Child terms with annotated genes: cortisone reductase deficiency 2 (1); cortisone reductase deficiency 1 (1)
Evidence codes: IAGP association of genotype and phenotype

Associated genes (2):
- H6PD (hexose-6-phosphate dehydrogenase/glucose 1-dehydrogenase): implicated, IAGP PMID:12858176
- HSD11B1 (hydroxysteroid 11-beta dehydrogenase 1): implicated, IAGP PMID:12858176
